# GO0005977 glycogen metabolic process

Organism: Mus musculus
Source: miEAA, miRWalk GO mature

microRNAs (16):
- mmu-miR-709
- mmu-miR-190a-5p
- mmu-miR-425-5p
- mmu-miR-122-5p
- mmu-miR-758-3p
- mmu-miR-223-3p
- mmu-let-7b-5p
- mmu-miR-24-3p
- mmu-miR-124-3p
- mmu-miR-301b-3p
- mmu-miR-34b-5p
- mmu-miR-181a-5p
- mmu-miR-362-5p
- mmu-miR-101a-3p
- mmu-miR-149-5p
- mmu-miR-324-3p
